# ARNTL2

Organism: Homo sapiens
Source: Harmonizome dataset Pathway Commons Protein-Protein Interactions
Set type: interacting protein
Association: protein-protein associations from low-throughput or high-throughput protein-protein interaction data
Measurement: association by data aggregation

aryl hydrocarbon receptor nuclear translocator-like 2. This gene encodes a basic helix-loop-helix transcription factor belonging to the PAS (PER, ARNT, SIM) superfamily. The PAS proteins play important roles in adaptation to low atmospheric and cellular oxygen levels, exposure to certain environmental pollutants, and diurnal oscillations in light and temperature. This protein forms a transcriptionally active heterodimer with the circadian CLOCK protein, the structurally related MOP4, and hypoxia-inducible factors, such as HIF1alpha. Consistent with its role as a biologically relevant partner of circadian and hypoxia factors, this protein is coexpressed in regions of the brain such as the thalamus, hypothalamus, and amygdala. Alternatively spliced transcript variants encoding different isoforms have been described for this gene. [provided by RefSeq, Oct 2011] (NCBI Entrez Gene Database, 56938)

Genes (5):
- CLOCK (clock circadian regulator)
- EPAS1 (endothelial PAS domain protein 1)
- NPAS2 (neuronal PAS domain protein 2)
- RORC (RAR related orphan receptor C)
- UBC (ubiquitin C)

Link: http://www.ncbi.nlm.nih.gov/gene/56938
